GO term: myristoyltransferase activity
Species: Homo sapiens
Database: Gene Ontology annotations
Description: Catalysis of the transfer of a myristoyl (CH3-[CH2]12-CO-) group to an acceptor molecule.
Identifier: GO:0019107
Parent terms: is a acyltransferase activity, transferring groups other than amino-acyl groups
Child terms with annotated genes: glycylpeptide N-tetradecanoyltransferase activity (2); peptidyl-lysine N6-myristoyltransferase activity (2); protein-cysteine S-myristoyltransferase activity (6); acetyl-CoA C-myristoyltransferase activity (3)
Aspect: molecular function
Evidence codes: IDA direct assay; IEA electronic annotation; TAS traceable author statement

Genes annotated directly (1):
- NMT1 (N-myristoyltransferase 1): enables, IDA (part of ketone metabolic process) PMID:22865860; TAS; IEA

Further genes annotated to more specific terms (10):
- ACAA1 (acetyl-CoA acyltransferase 1)
- HADHB (hydroxyacyl-CoA dehydrogenase trifunctional multienzyme complex subunit beta)
- NMT2 (N-myristoyltransferase 2)
- SCP2 (sterol carrier protein 2)
- ZDHHC15 (zDHHC palmitoyltransferase 15)
- ZDHHC17 (zDHHC palmitoyltransferase 17)
- ZDHHC2 (zDHHC palmitoyltransferase 2)
- ZDHHC20 (zDHHC palmitoyltransferase 20)
- ZDHHC3 (zDHHC palmitoyltransferase 3)
- ZDHHC7 (zDHHC palmitoyltransferase 7)
